GO term: positive regulation of T cell anergy
Species: Mus musculus
Database: Gene Ontology annotations
Description: Any process that activates or increases the frequency, rate, or extent of T cell anergy.
Identifier: GO:0002669
Synonyms: positive regulation of T lymphocyte anergy; positive regulation of T-cell anergy; positive regulation of T-lymphocyte anergy; up regulation of T cell anergy; up-regulation of T cell anergy; upregulation of T cell anergy
Parent terms: is a positive regulation of T cell tolerance induction; is a regulation of T cell anergy; is a positive regulation of lymphocyte anergy
Regulates: positively regulates T cell anergy
Aspect: biological process
Evidence codes: IDA direct assay; IMP mutant phenotype

Genes annotated directly (5):
- Foxp3 (forkhead box P3): acts upstream of or within, IMP (positively regulates T cell anergy) PMID:16945588
- Nr5a2 (nuclear receptor subfamily 5, group A, member 2): involved in, IMP PMID:31328159
- Cd3e (CD3 antigen, epsilon polypeptide): acts upstream of or within, IDA (positively regulates T cell anergy) PMID:14973438
- Itch (itchy, E3 ubiquitin protein ligase): acts upstream of or within, IMP (positively regulates T cell anergy) PMID:14973438
- Cblb (Cbl proto-oncogene b): acts upstream of or within, IMP (positively regulates T cell anergy) PMID:14973438
